Organism: Homo sapiens
Source: KEA3, GTEx.coexp library
Content: genes co-expressed with the kinase across GTEx samples

Co-expressed genes (300):
A2M-AS1, A4GALT, ABI3BP, ABL1, ACTN1, ADAM33, ADAMTS9-AS2, ADAMTSL3, ADGRA2, AFAP1, AIDA, AKT3, ANGPTL1, ANGPTL2, ANO6, ANTXR2, AOC3, ARHGEF17, ARHGEF25, ARMCX1, ATF7, ATL3, ATP8B2, AXL, BMP1,
BMPR1A, C1QTNF2, C1QTNF7, CACNA1C, CALD1, CALHM2, CAVIN1, CAVIN3, CC2D2A, CCDC102A, CCDC107, CCDC50, CD151, CD81, CD99, CDIPT, CHRDL1, CHST14, CLIC4, CNN1, CNTLN, COL15A1, COL4A2, COL4A2-AS1, COL6A1,
COL6A2, COL8A2, CPXM2, CRTAP, CRTC3, CSNK1E, CSPG4, CYP2U1, DCHS1, DDR2, DIP2C, DIXDC1, DORIP1, DPT, DPYSL3, DTWD1, DVL3, DZIP1L, EBF1, ECM2, EFEMP2, EHD2, EMILIN1, EOGT, ERC1,
ESYT1, ESYT2, EVC, EVC2, EXT2, FAM20B, FAT4, FBXL7, FBXO17, FER, FERMT2, FKBP7, FKBP9, FLNA, FREM1, FSTL1, FZD7, GFOD3P, GJC1, GLI2, GLIS2, GLT8D2, GPC4, GPC6, GSN,
HDX, HECTD2, HGSNAT, HSPG2, IGFBP6, IGSF9B, ILK, INPP5B, ISLR, ITGA7, JAM3, KANK2, KCNMB1, KCTD10, KIAA1614, KIF7, KLHL42, KMT2A, LAMA4, LAMA5, LAMB2, LAMC1, LATS1, LDLRAD2, LHFPL6,
LIMS2, LINC01278, LMOD1, LPP, LRCH1, LRCH2, LRCH3, LRRN4CL, LTBP3, LZTS2, MAFK, MAGI2-AS3, MARVELD1, MECP2, METTL24, MFAP4, MID1, MINDY4, MIR100HG, MPDZ, MRGPRF, MRGPRF-AS1, MSRB3, MXRA7, MXRA8,
MYADM, MYL6, MYL9, MYO1C, MYOCD, NAV2, NFATC4, NFIA, NHS, NPR2, NRP2, NUMBL, NXPH3, OLFML1, P3H3, PABPC4L, PARD3B, PARVA, PCDHB10, PCDHB11, PCDHB12, PCDHB13, PCDHB14, PCDHB15, PCDHB18P,
PCDHB3, PCDHB4, PCDHB7, PCDHB9, PCDHGA2, PCDHGA5, PCDHGA6, PDE5A, PDGFRB, PDLIM4, PDLIM7, PDZRN3, PHETA2, PHF2, PHLDB1, PHLDB2, PKD2, PLCB4, PLSCR4, PODN, POGLUT3, PPP1R12A, PPP1R12B, PRDM5, PRICKLE2,
PTGIS, PTMS, PTPRS, PXDN, RAB23, RAB34, RAI2, RBFOX2, RBMS3, RBPMS, REM1, RHBDF1, RIMKLB, ROCK1, RRAS, RSU1, RTL8B, RUNX1T1, SCARF2, SCMH1, SEC22C, SELENOM, SEMA3C, SENP6, SERPING1,
SESTD1, SETBP1, SGCE, SH3D19, SIX5, SKI, SLC12A4, SLC26A10P, SLC29A1, SLC39A13, SLC4A7, SLIT3, SMTN, SNX33, SNX9, SOCS5, SOD3, SORBS1, SPOP, SPRY2, SRF, SSBP2, SSC5D, STON1, STX2,
STXBP4, SUN1, SYDE1, TACC1, TCF7L1, TEAD2, TGFB1I1, THBS3, TIMP2, TLN1, TMEM109, TMEM200B, TMSB15B, TNFSF12, TNRC18, TNRC6A, TNS2, TNXB, TRAF5, TRIO, TRPC1, TSHZ3, TSPAN4, TTC28, TULP3,
TWSG1, UBP1, UGGT2, VCL, VIPR2, WTIP, WWTR1, ZBED8, ZBTB10, ZBTB4, ZBTB8A, ZDHHC15, ZFTA, ZKSCAN8, ZNF280D, ZNF333, ZNF34, ZNF347, ZNF354B, ZNF354C, ZNF454, ZNF559, ZNF660, ZNF665, ZNF704

Kinase: FGFR1 (fibroblast growth factor receptor 1)
